# polyglucosan body myopathy 1 with or without immunodeficiency

Organism: Homo sapiens
Source: GenCC gene-disease validity submissions

Genes (1):
- RBCK1 (RANBP2-type and C3HC4-type zinc finger containing 1): moderate (autosomal recessive, Genomics England PanelApp); strong (autosomal recessive, Labcorp Genetics (formerly Invitae)) PMID:2379848 PMID:22309894; strong (autosomal recessive, PanelApp Australia) PMID:29260357 PMID:29695863; definitive (autosomal recessive, ClinGen) PMID:23104095 PMID:25599590; 1 more

Identifier: MONDO:0014389
